Organism: Xenopus tropicalis
Source: Gene Ontology annotations
Aspect: biological process
Evidence codes: IBA biological aspect of ancestor; IEA electronic annotation; ISS sequence or structural similarity

Genes annotated directly (5):
- alkbh8 (alkB homolog 8, tRNA methyltransferase): acts upstream of or within, IEA | involved in, IBA
- ctu1 (cytosolic thiouridylase subunit 1): acts upstream of or within, IEA; ISS
- ctu2 (cytosolic thiouridylase subunit 2): acts upstream of or within, IEA; ISS
- elp3 (elongator acetyltransferase complex subunit 3): acts upstream of or within, ISS
- elp4 (elongator acetyltransferase complex subunit 4): acts upstream of or within, IEA | involved in, IBA

Genes annotated directly: acts upstream of or within, IEA (7):
- mocs3 (molybdenum cofactor synthesis 3)
- urm1 (ubiquitin related modifier 1)
- mto1 (mitochondrial tRNA translation optimization 1)
- elp5 (elongator acetyltransferase complex subunit 5)
- elp6 (elongator acetyltransferase complex subunit 6)
- elp2 (elongator acetyltransferase complex subunit 2)
- elp1 (elongator acetyltransferase complex subunit 1)

Genes annotated directly: involved in, IBA (4):
onecut2 trmt9b gtpbp3 kti12

Further genes annotated to more specific terms (2):
- mpst (mercaptopyruvate sulfurtransferase)
- trmu (tRNA mitochondrial 2-thiouridylase)

GO term: tRNA wobble uridine modification
The process in which a uridine at position 34 of a tRNA is post-transcriptionally modified. The wobble nucleoside of the tRNA sequence  (position 34) corresponds to the first position of the anticodon.
Identifier: GO:0002098
Parent terms: is a tRNA wobble base modification
Child terms with annotated genes: tRNA wobble position uridine thiolation (5); tRNA wobble base 5-methoxycarbonylmethyl-2-thiouridinylation (1); mitochondrial tRNA wobble uridine modification (2)
